Organism: Gallus gallus
Source: miEAA, miRBase Seed family mature

microRNAs (1):
gga-miR-2984-5p

microRNA set: UGCCUGC
